Set: TG(20:0/18:3(9Z,12Z,15Z)/20:3(5Z,8Z,11Z))
Species: Homo sapiens
Database: Harmonizome dataset HMDB Metabolites of Enzymes
Link: http://www.hmdb.ca/metabolites/HMDB46083
Set type: metabolite
Association: protein-metabolite associations by manual literature curation
Measurement: association by literature curation

Genes (34):
CES1, APOB, PNLIP, CEL, MGLL, APOA4, DGAT2, APOA1, APOA5, PNPLA4, CPT1A, LIPE, PNPLA3, DGAT1, MTTP, PLB1, SLC27A1, CETP, PNLIPRP2, LIPG, APOC3, MOGAT3, CPT2, CPT1B, MOGAT2,
LIPF, LPL, PNLIPRP1, LIPA, MOGAT1, P4HB, APOE, LIPC, CD36
